Relations of Homo sapiens TTC39A in curated interaction databases, through Pathway Commons

TTC39A interacts with ACKR2 (BioGRID) [PMID 33961781]; BRD1 (BioGRID) [PMID 31753913]; C5AR1 (BioGRID) [PMID 33961781]; CARS1 (BioGRID) [PMID 35831314]; FZR1 (BioGRID) [PMID 33306668]; GYPA (BioGRID) [PMID 33961781]; HARS1 (BioGRID) [PMID 35831314]; LMNA (BioGRID) [PMID 33961781]; METTL18 (BioGRID) [PMID 33961781]; P2RY12 (IntAct/BioGRID) [PMID 26186194, 28514442, 33961781]; S100A9 (BioGRID) [PMID 33961781]; TNIP1 (IntAct/BioGRID) [PMID 32296183].